hsa-miR-4430
Homo sapiens, Harmonizome dataset TargetScan Predicted Conserved microRNA Targets

Link: http://www.targetscan.org/cgi-bin/targetscan/vert_70/targetscan.cgi?mirg=hsa-miR-4430
Set type: microRNA
Association: target gene-microRNA associations predicted using conserved miRNA seed sequences
Measurement: association by computational motif search

Genes (358):
SYT1, PCGF2, RPAP2, ADGRL2, CHRNA7, PPP1CB, OSBP2, HIVEP3, DENND6A, DDAH1, FUNDC2, TMEM248, RSPRY1, NLRC5, HIVEP1, RAD51D, SUPT16H, KDM3B, KLF6, AARS1, ELK1, RPRD1A, ODF1, GRIN3A, LSM12,
GPC3, TOR1AIP2, UBE2QL1, PSD2, GLI2, TXLNB, R3HDM4, ZFP91, ARHGEF11, SRF, MNT, SUSD6, RERE, CD72, MAP3K9, SEZ6, SEMA6C, GPRC5C, PARP16, PSMD9, RNF5, LEMD2, AGO3, POMT2, SIK2,
POFUT1, FNDC5, KIAA1755, POP4, NGFR, NUCB1, ST6GALNAC6, C2CD2, ZSWIM5, MAP6D1, KAT2A, CDH24, CDCA8, RASGEF1A, RCAN2, PIK3R3, TMEM130, IL10RA, SYT9, RNF43, TMBIM1, MYADML2, NFIB, ELF3, VCAN,
BPIFB4, SLC32A1, PIGM, KRT85, IREB2, PCDHGA11, PCDHGA12, PCDHGB2, PCDHGB1, PCDHGB7, PCDHGB6, PCDHGB5, SLC35B4, PCDHGB3, CA7, PCDHGB4, IGFBP5, PCDHGC5, PCDHGC4, PCDHGC3, PCDHGA5, PCDHGA4, PCDHGA7, PCDHGA6, PCDHGA1,
PCDHGA3, PCDHGA2, DESI2, PCDHGA8, PCDHGA10, COLGALT1, PCDHGA9, TACR1, KIAA1549L, SFRP5, ZDHHC7, ADPGK, ARMC1, IL22RA1, KREMEN1, KIAA0930, KCNJ11, FOXD2, CTDSP2, BEND3, NBEA, IL16, UBE2Z, RANBP9, CDC42SE1,
TSHZ2, EFNB3, STN1, LRP8, PRELID1, UBOX5, STUM, STRIP1, SLC44A5, TLDC2, BPTF, RDH11, DNAAF9, RPP14, HOXC13, SLA2, IQSEC2, TM9SF4, BICRAL, RNF38, PRLHR, ZDHHC2, PEX19, PFKFB2, XPO4,
TOB2, TRAF4, SRSF7, DPYSL5, WDR81, PURA, SH3KBP1, SH3GLB1, PRR12, GARRE1, USP14, TGIF2, VSTM2L, TUSC2, DDX5, ATOH8, HDLBP, CCNK, STXBP5L, NAA60, BCL9L, LHX1, CLCN5, ST8SIA5, ZC3H10,
EPHA4, CUEDC1, POU2F1, MED13, EMC10, CBX2, CPLX2, UBR5, MAPK1, MAPRE2, IPO5, CLMP, MOCS1, EGLN2, ZBTB3, LPCAT3, SHROOM4, PHACTR2, TSPAN33, RORC, GLYR1, NAP1L4, GRM2, ITCH, FAM174B,
CAMTA2, GLS, SCRT1, AP5S1, TUBG2, SSH2, RASL10B, SCNN1G, PACS1, NCSTN, ACVRL1, PDPK1, CADM3, C11orf87, CAMK2G, CHD5, CADM4, NFYA, HSPB6, ASCC2, FAM219A, ARHGDIA, SENP1, MTCH1, TANC2,
GGCX, PTPRT, ADCY6, CLVS1, NOVA1, ZKSCAN1, RHOBTB2, AGO1, THRA, FAM222B, MDGA1, PIP5K1A, SMPD3, PTCD1, MAZ, ATP5MF-PTCD1, CHST11, TNNI1, CEP85, MYO19, PHF21A, SLC30A2, WAPL, CLCNKA, CLCNKB,
MBD6, LRP4, CHST3, MDGA2, UBN2, CDC42BPA, PLXDC1, NEK8, NOS1AP, KLHL25, ESRRA, ARNT, ACVR1B, MINK1, MARVELD1, CELSR3, TXLNA, GRIN2D, SLC13A3, MAP2K7, SLC35A4, SESTD1, GGA1, KCNE5, NNAT,
ZNF385A, GNAI2, BEND4, JOSD1, PLEC, CBFA2T3, MAPKBP1, LINC02898, CNTFR, MMP14, MAFF, AGAP2, SRC, LCNL1, FBXO41, GOSR2, PAQR8, HES7, ZFHX2, HPCAL4, RUNX3, PCLO, MLEC, BAZ2A, SH3PXD2A,
CELF3, BTG1, SLC7A14, CALM3, GDF6, PLEKHM3, NCEH1, CPD, RUNX1T1, ZDHHC22, SLC8A2, NFIX, HSPA12A, TBC1D15, FZD4, RAP2B, RIMKLA, PELI3, SLIT1, BRD3, WSCD1, C6orf89, SLC48A1, KDM6B, TRABD2B,
PLXNA4, RNF44, DSTYK, ACVR2B, GAB2, SIAH3, PLXNA2, SP1, UBFD1, TMEM229B, MAP3K3, THRB, TEAD1, SRRM4, CBX5, GOLGA7B, NAA40, NOS1, KIF1A, LDLRAD2, MRO, ZNF618, NAV1, PACSIN1, HIPK2,
GRIK3, TSPAN18, C1orf21, PLXNA1, KMT2D, SLC12A5, KCNS1, TTYH3
